Gene list: Human coronavirus NL63 nucleocapsid protein
Species: Homo sapiens
Database: Enrichr library Virus-Host PPI P-HIPSTer 2020
Set type: human proteins that interact, or are predicted to interact, with a virus or viral protein
Resource: http://phipster.org/

Genes (30):
EZR, SCO1, LILRB2, STAT1, CSNK2A1, CD8A, ITGA4, EP300, YWHAG, GRB2, STAT3, LILRB1, YWHAZ, ATM, TRIB3, GSK3B, EGFR, YWHAQ, SRC, ELAVL1, B2M, CDK2, CTNNB1, FN1, YWHAE,
YWHAH, MSN, YWHAB, ARHGEF4, SFN
